Dysuria
Homo sapiens, Enrichr library PheWeb 2019

Set type: genes mapped to variants associated with a trait
Resource: http://pheweb.sph.umich.edu/

Genes (26):
CACNA2D3, IGSF10, ESR1, HNF4G, EDEM1, GRIN2B, SPATC1L, TGFBR3, CBLN1, UQCC1, COBL, RNF32-DT, MAF, NDUFA12, C21orf58, RAPGEF2, LSS, PTPRD, OPCML, YBEY, NRXN1, MAOA, RP5-850E9.3, CNTN6, FAM43A,
SCRT2
